TG(15:0/18:3(9Z,12Z,15Z)/18:3(6Z,9Z,12Z))
Homo sapiens, Harmonizome dataset HMDB Metabolites of Enzymes

Link: http://www.hmdb.ca/metabolites/HMDB43642
Set type: metabolite
Association: protein-metabolite associations by manual literature curation
Measurement: association by literature curation

Genes (34):
- MTTP (microsomal triglyceride transfer protein)
- PNPLA3 (patatin like domain 3, 1-acylglycerol-3-phosphate O-acyltransferase)
- LPL (lipoprotein lipase)
- LIPA (lipase A, lysosomal acid type)
- LIPF (lipase F, gastric type)
- CPT2 (carnitine palmitoyltransferase 2)
- PNPLA4 (patatin like domain 4, phospholipase and triacylglycerol lipase)
- APOA4 (apolipoprotein A4)
- PLB1 (phospholipase B1)
- MGLL (monoglyceride lipase)
- CES1 (carboxylesterase 1)
- APOE (apolipoprotein E)
- MOGAT1 (monoacylglycerol O-acyltransferase 1)
- CPT1A (carnitine palmitoyltransferase 1A)
- CD36 (CD36 molecule (CD36 blood group))
- APOC3 (apolipoprotein C3)
- P4HB (prolyl 4-hydroxylase subunit beta)
- LIPC (lipase C, hepatic type)
- CETP (cholesteryl ester transfer protein)
- APOA5 (apolipoprotein A5)
- SLC27A1 (solute carrier family 27 member 1)
- PNLIPRP2 (pancreatic lipase related protein 2 (gene/pseudogene))
- PNLIPRP1 (pancreatic lipase related protein 1)
- APOA1 (apolipoprotein A1)
- PNLIP (pancreatic lipase)
- LIPG (lipase G, endothelial type)
- LIPE (lipase E, hormone sensitive type)
- MOGAT3 (monoacylglycerol O-acyltransferase 3)
- APOB (apolipoprotein B)
- MOGAT2 (monoacylglycerol O-acyltransferase 2)
- DGAT1 (diacylglycerol O-acyltransferase 1)
- CEL (carboxyl ester lipase)
- CPT1B (carnitine palmitoyltransferase 1B)
- DGAT2 (diacylglycerol O-acyltransferase 2)
